PD134479
Homo sapiens, Probes & Drugs

Targets (4):
- KDR (kinase insert domain receptor): cellular pActivity 5.8
- PDGFRB (platelet derived growth factor receptor beta): cellular pActivity 6.76
- PDGFRA (platelet derived growth factor receptor alpha): cellular pActivity 8.1
- KIT (KIT proto-oncogene, receptor tyrosine kinase): cellular pActivity 5.82
